# VDR (vitamin D receptor)

Organism: Homo sapiens
Source: ChEA3 tissue library, endocrine glands
Content: genes co-expressed with the factor in samples of this tissue

Co-expressed genes (300):
DMRT2, SYT12, KLF17P2, PLCB1, LRRC61, MORN5, RCAN1, SYCP2L, EPB41L3, ZBED10P, SLC36A1, PDZD8, NLRP5, LOC102723475, GCM2, RAB15, CD59, KIAA1549L, STEAP3, POU2AF2, ESRRG, RAPGEF5, TMED10P2, PTH, RP1-128M12.3,
IPMK, CASR, PCDHAC2, CFAP95, GREM2, ALDH3B2, ARHGEF37, CRACD, CLEC2L, AC006994.3, PTN, KIF13B, CD4, TM4SF5, CXCL16, PTPN23, GLS, VMO1, RP11-696F10.1, SLC7A7, BX842568.1, KLHDC7B, TNFSF10, GPR88, DHRS7,
CISD1, CGN, SIX1, SLC6A1, TNFRSF18, PPM1H, INPP1, ATP6AP2, ATP1B1, MCC, PCDHAC1, BSPRY, ADGRG2, GAD1, SREBF2, MICOS10-NBL1, PVALB, RNF225, FRMPD4, ADAM23, LRRC10B, CH507-210P18.3, FOXL2, TDRKH, EMX1,
FAM107B, CD109, FBLN1, HSPA2, RP11-730A19.9, TMEM61, ACSL3, BUD13P1, ISYNA1, GATA3, SPTB, KRT40, CCDC86, RNF217, SIGLEC5, PRLR, RP11-651K21.1, TINF2, MYO5A, ERP29, RD3L, KCNJ13, SMKR1, AC079325.6, CADM4,
MAGEB17, PGM5P4, MGAT4A, MYBPC2, PAX1, SLC4A2, EPOP, ABCG4, PLCL1, AHCYL1, FBXO2, STXBP5, PLA2G4A, LYPD6B, KRT39, RIMS3, DCTN1, KIF5B, GPX2, HSPB8, ANKRD34B, NUCB2, EI24, S100A11, FILIP1L,
RP11-1223D19.5, RAB19, RTN1, PGCKA1, CAB39L, MAFB, RAB11FIP5, ESPN, RAB17, PACS1, CLTRN, CHDH, GLTPD2, XXBAC-BPG116M5.17, SYK, STT3A, AP000322.53, CH507-396I9.3, MAP7, REXO2, EPHA1, CFAP144, PRSS21, OSGIN2, ZC4H2,
PTGES, ARL6, CTPS1, EPHA7, KANSL1L, SOCS2, AC013461.1, RALB, OR56B4, SGK1, CXCL10, NUCB1, RLN1, RP11-407N17.3, ARF3, UPK3A, CFB, ENDOD1, LYNX1, ACTN4P1, MBP, CNTNAP5, ACTN4, PTPRD, CCDC160,
FAM25C, CLIC6, DCAF12L2, HMGXB3, PPME1, PLA1A, POU2F3, TNIP1, RASGEF1A, ID2, MYO6, ROR1, EEIG1, RP11-420K14.3, SCRN1, FMO5, PRKCG, KL, DSC2, SLC7A8, MACIR, WWP1, IGFL1, EPN3, TAPBP,
GPR160, BX842568.2, ENPEP, CHRNA4, TC2N, IL17RD, RP11-723C11.2, CYFIP2, GAREM2, TBC1D1, DIRAS1, LRP10, TPSP2, GUCY1B1, RP11-712B9.5, RARRES2, ATP7B, EHF, ARHGAP44, CHGA, GBP2, FBP1, ROR2, ALG1L12P, GPR162,
DENR, DENND1C, SLC17A5, LACC1, CDC50A, HDGFP1, HSFX1, SELENOI, ORAI1, IGFL3, HMCES, PARP1, RCBTB1, DNAH11, B4GALNT3, MSS51, DOP1B, SV2A, ZC3H13, ATP5F1A, NCKIPSD, SPATA17, ETS2, RPS15AP36, C10orf71,
EFCAB14, AC003682.17, GCNT1, AC004004.2, YPEL2, IRX3, WI2-1896O14.1, TAB3, ZNF664, RIIAD1, HCG4P3, TTC22, RTN4, CTC-281F24.5, FGF16, SEPTIN5, ZMYND15, TIGD4, CNNM3, MSX2, CTD-2547E10.3, ABCG1, ACVR1B, RP11-252A24.8, ANXA7,
UBE2CP2, OSTF1, RAB6C, DGKZP1, CTD-2331H12.5, PIK3C2G, DSC1, PRSS22, INSC, SCD, SPOCK3, AMOT, EYA2, FOXL2NB, WDTC1, HMGA1P8, HLA-A, ITGAV, LGI2, PNPLA6, HOXB2, ALCAM, ARTN, PC, ANO6
